microRNA set: tRNA-specific ribonuclease activity (GO:0004549)
Species: Homo sapiens
Database: miEAA, GO Annotations indirect mature

microRNAs (7):
- hsa-miR-183-5p
- hsa-miR-16-5p
- hsa-miR-615-3p
- hsa-miR-92a-3p
- hsa-miR-93-5p
- hsa-miR-484
- hsa-miR-877-3p
